# neuronal ceroid lipofuscinosis 15

Organism: Homo sapiens
Source: Alliance of Genome Resources disease annotations
Evidence codes: IAGP association of genotype and phenotype

A neuronal ceroid lipofuscinosis that is characterized by severe global developmental delay apparent in infancy or early childhood and that has material basis in heterozygous mutation in the CLCN6 gene on chromosome 1p36.

Associated genes (1):
- CLCN6 (Cl-/H+ antiporter 6): implicated, IAGP

Identifier: DOID:0061189
Synonyms: childhood-onset neurodegeneration with hypotonia, respiratory insufficiency and brain imaging abnormalities; CLCN6-related condition; CLN15; CONRIBA
Parent terms: is a autosomal dominant disease; is a respiratory failure; is a neuronal ceroid lipofuscinosis; is a eating disorder; is a Neurodevelopmental Disorders; is a Muscle Hypotonia
